pharyngoconjunctival fever
Homo sapiens, Harmonizome dataset DISEASES Text-mining Gene-Disease Association Evidence Scores

A viral infectious disease that results_in infection located_in pharynx or located_in conjunctiva, has_material_basis_in Human adenovirus 3 or has_material_basis_in Human adenovirus 7, which are transmitted_by droplet spread of respiratory secretions or transmitted_by fomites. The infection has_symptom fever, has_symptom lymphadenopathy of the neck, and has_symptom headache. (Human Disease Ontology, DOID_13801)

Set type: disease
Association: gene-disease associations from automated text-mining of biomedical literature
Measurement: association by text-mining

Genes (3):
STPG1, ACAP3, CRP
